Organism: Homo sapiens
Source: Enrichr library DepMap CRISPR GeneDependency CellLines 2023
Set type: genes whose CRISPR knockout reduces the fitness of a cancer cell line
Resource: https://depmap.org/

Genes (612):
AARS2 AASDHPPT ABHD11 ACAD9 ACAP3 ACD ACR ADAT2 ADAT3 ADSS2 AGO2 AHCYL1 AIFM1 AKTIP ANAPC13 ANKRD11 ANKRD36 ANKRD52 ANKRD65 ANXA8L1 ARF1 ARHGAP29 ARHGEF7 ARID1B ARID2
ARPC2 ASF1A ASH1L ASNS ATIC ATP5ME ATP5MG ATP5PF ATP5PO AURKAIP1 B3GAT3 BAP1 BARD1 BCS1L BET1 BLTP2 BNIP2 BRCA1 BRCA2 BRD2 BRK1 BRPF1 BSG BTAF1 C17orf58
C18ORF21 C1D C1QBP C9orf78 CAD CARM1 CARS2 CASC3 CCDC12 CCDC137 CCDC22 CCDC43 CCNF CCP110 CDCA3 CDIN1 CEMP1 CENPF CENPO CEP152 CEP97 CEPT1 CHCHD3 CHD8 CHTF18
CHTF8 CIP2A CNOT7 COA3 COA5 COA6 COA7 COG2 COG4 COG5 COG6 COG7 COQ2 COQ3 COQ5 COQ7 COX10 COX11 COX15 COX18 COX4I1 COX5B COX6B1 COX6C CPOX
CRAMP1 CRK CTDNEP1 CUL2 CXCL1 CXCL2 CYC1 DARS2 DDX1 DDX28 DHODH DLD DLG5 DLST DMAC1 DNAAF5 DNLZ DOLK DPH1 DPH2 DPH5 DPH7 DPY19L2 DPY30 DRAP1
DROSHA EARS2 ECSIT EED EEF1A1 EEFSEC EHMT2 ELMO2 ELOF1 EMC1 EMC4 EMC6 ENO1 EPOP ERAL1 EXOC2 EXOC4 EXOC8 EZH2 F11R FAAP100 FAM50A FANCL FANCM FARS2
FASTKD5 FBXO11 FCGR1A FCHO2 FDX1 FERMT2 FH FLII FPGS FZR1 G6PD GADD45GIP1 GART GATB GATC GCN1 GCSH GDI2 GET1 GET4 GFM1 GFM2 GLRX3 GLRX5 GNG5
GOT2 GP1BB GPAT2 GPATCH1 GPI GTPBP8 H1-2 H1-4 H2AC7 H2BC18 H3-3B H3C4 H4C1 HARS2 HEATR3 HECTD1 HEMK2 HIGD2A HK2 HNF1B HNRNPA1 HNRNPA1L2 HSD17B10 HSF1 HSPA14
HUS1 IBA57 IDH3A IER5L IL18 ILK IMPDH2 INTS10 INTS13 INTS14 INTS15 INTS4 IPPK ISCA1 ITGAV ITPK1 KATNB1 KCTD10 KIAA2013 KIF14 KIF18B KLF5 KMT2A KNTC1 KRT8
KRTAP10-9 KRTAP21-1 LAGE3 LAMTOR1 LAMTOR4 LARP1 LARS2 LCE1F LCE2C LDB1 LENG1 LGALS7B LIAS LIG3 LIPT1 LIPT2 LLPH LRRC37A3 LSM14A LST1 MALL MALSU1 MAP1LC3B MARCHF9 MARK2
MCAT MCMBP MDM2 MDM4 MEAF6 MECOM MECR MED19 MEN1 METTL1 METTL17 METTL23 MICOS10 MICOS13 MIMS1 MIPEP MLX MMGT1 MRE11 MRM2 MRM3 MRPL1 MRPL12 MRPL13 MRPL14
MRPL15 MRPL16 MRPL17 MRPL18 MRPL19 MRPL2 MRPL20 MRPL23 MRPL24 MRPL28 MRPL3 MRPL40 MRPL42 MRPL44 MRPL46 MRPL47 MRPL48 MRPL50 MRPL51 MRPL54 MRPL58 MRPL9 MRPS15 MRPS17 MRPS18B
MRPS2 MRPS25 MRPS26 MRPS27 MRPS28 MRPS30 MRPS31 MRPS33 MRPS35 MRPS6 MRPS7 MRPS9 MTCH2 MTERF4 MTF1 MTG1 MTHFD1 MTIF2 MTO1 MTRF1L MZF1 NAA30 NAA35 NAF1 NCKAP1
NCOA4 NCOA6 NDE1 NDUFA1 NDUFA10 NDUFA13 NDUFA2 NDUFA3 NDUFA5 NDUFA6 NDUFA8 NDUFA9 NDUFAF3 NDUFAF4 NDUFAF6 NDUFAF7 NDUFB1 NDUFB11 NDUFB4 NDUFB5 NDUFB6 NDUFB8 NDUFS1 NDUFS2 NDUFS3
NDUFS7 NDUFV1 NDUFV2 NFATC2IP NFU1 NGRN NME6 NOA1 NPM1 NR2C2AP NSMCE1 NSMCE2 NSMCE4A NSUN4 NUBPL NUP188 NXT1 OLA1 OR1D5 OR1E2 OR2T12 OR2T2 OR4N2 OR8I2 ORC2
OTUD5 OXSM PARD6B PARN PARS2 PAX8 PCNT PDCD5 PDCD6 PDCL PDE12 PDS5A PDSS1 PDSS2 PET117 PFAS PFDN4 PGLS PGM3 PIGS PIK3CA PINX1 PITRM1 PKN2 PMM2
PMVK PNKP POLE3 POLE4 POLG POLG2 POLR1G POLR2M POLR3D POT1 POU2F1 PPA2 PPIH PPM1G PPP1R35 PPP6C PRAMEF18 PRCC PRKCI PRORP PRPF39 PRRC2A PSTK PTAR1 PTBP1
PTCD1 PTK2 PUM1 PXN PYURF QRSL1 RAB10 RAB35 RABIF RABL2B RAD51B RAD54L2 RANBP1 RARS2 RB1CC1 RBFA RBSN RCC1L RFK RHBDF1 RHOA RHOF RIC8A RICTOR RILP
RMND1 RNASEH1 RNASEH2A RNASEH2C RNF40 ROPN1 RPIA RPL13A RPL15 RPL21 RPL22L1 RPL23A RPL35A RPL36A RPL6 RPL7L1 RPP25L RPS10 RPS2 RPSA RPUSD3 RPUSD4 RRAGA RRAGC RRAS2
RRN3 RTN4IP1 RTRAF SACK1E SCG5 SCO1 SCO2 SDHA SDHAF2 SDHB SEPHS2 SEPSECS SFR1 SIGLEC11 SIVA1 SKIC2 SLC25A22 SLC25A26 SLC25A28 SLC25A5 SLC25A51 SLC2A1 SLC31A1 SLC35B2 SLC38A2
SLIRP SMAD7 SMARCA4 SMS SNRPD3 SOX17 SPAG5 SPRR1B SPTLC2 SPTSSA SREK1 SRRM2 SSBP1 SSBP3 ST13 STARD7 STEAP3 STK11 STN1 SUMO2 SUZ12 TADA2A TADA3 TAF1D TBC1D10B
TCAF1 TCEA1 TCERG1 TEDC1 TEDC2 TEN1 TFB1M THOC6 TIMMDC1 TIPRL TKT TLCD1 TMEM242 TNPO1 TOMM70 TOR2A TPRKB TRIM28 TRIM61 TRIP13 TRIT1 TRMT10C TRMT6 TRMT61A TRNAU1AP
TRUB2 TSEN34 TSFM TSLIG3B TUBB4B TUBD1 TUBE1 TUFM TWNK TXN2 TXNRD1 UAP1 UBA5 UBE2S UBE3D UBR5 UGP2 UMPS UNC45A UNC50 UQCC1 UQCC2 UQCC3 UQCR10 UQCRB
UQCRQ UROS USP18 UTP14A UVRAG UXS1 VCL VEZF1 VEZT VMA21 VPS29 VPS45 VPS53 WARS2 WDR36 WDR44 WDR48 WDR70 XRCC2 YAP1 YBEY YJEFN3 YWHAZ ZBTB45 ZEB1
ZFC3H1 ZFP36L2 ZFX ZMYM3 ZNF143 ZNF217 ZNF593 ZNF622 ZNHIT1 ZRANB2 ZW10 ZWILCH

Gene list: CAL-51
